# MP:0011092 embryonic lethality, complete penetrance

Organism: Mus musculus
Source: Enrichr library MGI Mammalian Phenotype 2017
Set type: genes associated with a phenotype

Genes (304):
Chordc1, Sox9, Smc2, Qki, Kit, Pparg, Bub1, Mcrs1, Gabrg2, Apc, Prpf31, Cdc73, Blm, Ttn, Wt1, Dnm2, Egfr, Sdhb, Ranbp2, Gabpa, Efnb2, Pafah1b1, Gata6, Ncaph, Actl6a,
Extl3, Get3, Smc3, Mastl, Men1, Dctn1, Thbd, Mthfd1, Hspa9, Gdf3, Asf1a, Recql4, Tfrc, Map2k7, Oxsr1, Gata4, Mcm3ap, Clp1, Chd8, Abcb10, Psen1, Noc3l, Gcm1, Cdh1, Smn1,
Jak2, Hnf4a, Phb1, Brca1, T, Hmgcr, Disp1, Rtn4, Fech, Septin7, Chd4, Mtr, Fth1, Brca2, Kat2a, Col4a1, Impdh2, Mcm9, Hand1, Gak, Ptpn11, Bub1b, Ctnnbl1, Stk11, Shoc2,
Zpr1, Myocd, Fam20b, Cox15, Npm1, Fbxl5, Fbn1, Ppp2r1a, Cripto, Rif1, Wdr77, Usp8, Pik3ca, Bmp4, Ryr2, Ezh2, Zfat, Kmt5a, Dab2, Klf5, Srf, Kdr, Yy1, Acvr1b, Ptch1,
Rap1a, Twist1, Pitx2, Tab2, Plk4, Gata2, Trpm7, Tle3, Ssb, Abi1, Pno1, Chd7, Rmrp, Fn1, Hgs, Slc8a1, Gclc, Mybbp1a, Vps52, Tln1, Ncstn, Dhx30, Bmp2, Ldb1, Pmm2,
Asah1, Dync2li1, Fkbpl, Paxip1, Drosha, Opa1, Tbx3, Rpl27a, Tet1, Cpt1b, TP53BP2, Tyr, Wdr55, Isl1, Terf2ip, Phb2, Plcg1, Rad51c, Chd1, Gnl3, Prkci, Slc19a1, Fbxw7, Cpt1a, Col1a1,
Arf4, Cyfip1, Letm1, Slc27a4, Gga2, Mcm4, Zfp335, Tardbp, Trrap, Tpm1, Pax6, Tead1, Sox10, Incenp, Glul, Map2k4, Derl1, Hdac3, Espl1, Porcn, Fgfr1, Rpl24, Gtf2i, Tinf2, Aldh1a2,
Pofut2, Pcsk5, Ss18, Med1, Foxa2, Ift54, Kras, Gpx4, Tpt1, Kat14, Pknox1, Dyrk1a, Nr6a1, Aebp2, Ccnb1, Vps35, Psmd4, Hemk2, Hcn4, Taf7, Aplp2, Itgb1, Lrp1b, Foxd3, Dock4,
Ckap5, Uba6, Nampt, Gss, Rpl38, Htr2b, Mtor, Dbi, Pten, Erbb2, Rptor, Strn, Pdha1, Trim28, Smo, Fktn, Faf1, Cacnb2, Cdk7, Rad9b, Eif3m, Crkl, Arnt, Nfya, Washc1,
Rb1, Fadd, E2f3, Brd4, Cnot3, C1galt1, Slc3a2, Mterf1a, Uso1, Ybx1, Mdm2, Ncaph2, Syf2, Wnt7b, Pi4ka, Usp7, Arrdc3, Htt, Mllt1, Ndufa13, Snai1, Gpi1, Sdhd, Epor, Ift140,
Terf2, Sbds, Hdac1, Glg1, Etv5, Rac1, Slc34a2, Notch1, Kcna1, Tgfbr1, Pcyt2, Wtap, S100a8, Crebbp, Prmt5, Prag1, Dnajc24, Kitl, Foxo1, Ppp6c, Atm, Use1, Dph1, Hic2, Suz12,
Csnk1a1, Casp8, Vps25, Nf2, Ctnnb1, Prpf3, Capns1, Tra2b, Cdk1, Smad2, Nrp1, Pik3r4, Sqle, Zic3, Cdx2, Col3a1, Flcn, Arid3b, Slc7a5, Axin1, Cdh5, Tead4, Rnf31, Sox18, Kmt2b,
Elf5, Ncoa6, Aurka, Kmt2a
